mesodermal-endodermal cell signaling
Bos taurus, Gene Ontology annotations

Any process that mediates the transfer of information from mesodermal cells to endodermal cells.

Identifier: GO:0003131
Synonyms: mesodermal-endodermal cell signalling
Parent terms: is a cell-cell signaling
Aspect: biological process
Evidence codes: ISS sequence or structural similarity

Genes annotated directly (1):
- HMGA2 (high mobility group AT-hook 2): involved in, ISS
